# PMC1410746__F3

Organism: Homo sapiens
Source: Harmonizome dataset PFOCR Pathway Figure Associations 2024
Set type: pathway
Association: protein-pathway associations extracted from figures in published literature
Measurement: association by literature curation

Genmapp view of the epidermal growth factor (EGF) signaling pathway (Pathway Figure Optical Character Recognition, )

Genes (10):
ELK1, EGF, NRAS, MBP, SOST, MAP2, ERBB2, GRB2, EGFR, HRAS

Study: PMC1410746
Link: https://pfocr.wikipathways.org/figures/PMC1410746__F3.html
